# Abnormal mediastinum morphology

Organism: Homo sapiens
Source: Human Phenotype Ontology gene annotations

Any structural anomaly of the central compartment of the thoracic cavity.

Genes with this phenotype in their diseases (19):
- AKT1 (AKT serine/threonine kinase 1): Meningioma (ORPHA:2495, very rare)
- ALK (ALK receptor tyrosine kinase): Ganglioneuroma (ORPHA:251992, frequent)
- BAP1 (BRCA1 associated deubiquitinase 1): Meningioma (ORPHA:2495, very rare)
- BRD4 (bromodomain containing 4): NUT midline carcinoma (ORPHA:443167, frequent)
- GLMN (glomulin): Glomuvenous malformation (ORPHA:83454, very rare)
- NAB2 (NGFI-A binding protein 2): Solitary fibrous tumor (ORPHA:2126, very rare)
- NF2 (NF2, moesin-ezrin-radixin like (MERLIN) tumor suppressor): Meningioma (ORPHA:2495, very rare)
- NUTM1 (NUT midline carcinoma family member 1): NUT midline carcinoma (ORPHA:443167, frequent)
- PDGFB (platelet derived growth factor subunit B): Meningioma (ORPHA:2495, very rare)
- PIK3CA (phosphatidylinositol-4,5-bisphosphate 3-kinase catalytic subunit alpha): Meningioma (ORPHA:2495, very rare)
- PORCN (porcupine O-acyltransferase): Focal dermal hypoplasia (ORPHA:2092, very rare)
- RHBDF2 (rhomboid 5 homolog 2): Palmoplantar keratoderma-esophageal carcinoma syndrome (ORPHA:2198, frequent)
- SMARCB1 (SWI/SNF related BAF chromatin remodeling complex subunit B1): Meningioma (ORPHA:2495, very rare)
- SMARCE1 (SWI/SNF related BAF chromatin remodeling complex subunit E1): Meningioma (ORPHA:2495, very rare)
- SMO (smoothened, frizzled class receptor): Meningioma (ORPHA:2495, very rare)
- STAT6 (signal transducer and activator of transcription 6): Solitary fibrous tumor (ORPHA:2126, very rare)
- SUFU (SUFU negative regulator of hedgehog signaling): Meningioma (ORPHA:2495, very rare)
- TERT (telomerase reverse transcriptase): Meningioma (ORPHA:2495, very rare)
- TRAF7 (TNF receptor associated factor 7): Meningioma (ORPHA:2495, very rare)

Further genes annotated to more specific terms (35):
AGR2, BCL10, BCL2, BCL6, BIRC3, BTNL2, CD4, CYBA, CYBB, CYBC1, EIF2AK4, EWSR1, FOXP1, HLA-B, HLA-DPB1, HLA-DRB1, IGH, IRF1, IRF4, MAGT1, MALT1, NCF1, NCF2, NCF4, P4HA2,
PIK3CG, PRKCD, PTCRA, PTPN22, RASGRP1, SDHA, SDHB, SDHC, TRAF3, WT1

Identifier: HP:0045026
Synonyms: Abnormality of the mediastinum
Parent terms: is a Abnormality of the thoracic cavity
Child terms with annotated genes: Mediastinal lymphadenopathy (36)
